microRNA set: spindle midzone (GO:0051233)
Species: Rattus norvegicus
Database: miEAA, GO Annotations indirect mature

microRNAs (2):
rno-miR-290 rno-miR-195-5p
